phosphorylase kinase activity
Macaca mulatta, Gene Ontology annotations

Catalysis of the reaction: 4 ATP + 2 phosphorylase b = 4 ADP + phosphorylase a.

Identifier: GO:0004689
Synonyms: phosphorylase kinase, intrinsic catalyst activity
Parent terms: is a calcium/calmodulin-dependent protein kinase activity
Aspect: molecular function
Evidence codes: IBA biological aspect of ancestor; IEA electronic annotation

Genes annotated directly (4):
- PHKA2 (phosphorylase kinase regulatory subunit alpha 2): enables, IEA
- PHKG1 (phosphorylase kinase catalytic subunit gamma 1): enables, IEA; IBA
- PHKA1 (phosphorylase kinase regulatory subunit alpha 1): enables, IEA
- PHKG2 (phosphorylase kinase catalytic subunit gamma 2): enables, IEA; IBA
